Organism: Rattus norvegicus
Source: Gene Ontology annotations
Aspect: biological process
Evidence codes: IMP mutant phenotype; ISO sequence orthology

Genes annotated directly (2):
- C3 (complement C3): involved in, IMP PMID:31196848
- Cfp (complement factor properdin): involved in, ISO

GO term: positive regulation of complement activation, alternative pathway
Any process that activates or increases the frequency, rate or extent of complement activation by the alternative pathway.
Identifier: GO:0045958
Synonyms: positive regulation of complement cascade, alternative pathway; up regulation of complement activation, alternative pathway; up-regulation of complement activation, alternative pathway; upregulation of complement activation, alternative pathway
Parent terms: is a regulation of complement activation, alternative pathway; is a positive regulation of innate immune response; is a positive regulation of complement activation
Regulates: positively regulates complement activation, alternative pathway
